# POLIDOCANOL

Organism: Homo sapiens
Source: Probes & Drugs

Targets (6):
- HTT (huntingtin): biochemical pActivity 4.45
- KMT2A (lysine methyltransferase 2A): biochemical pActivity 4.55
- FFP: biochemical pActivity 4.15
- RORC (RAR related orphan receptor C): biochemical pActivity 4.45
- MEN1 (menin 1): biochemical pActivity 4.55
- THRB (thyroid hormone receptor beta): biochemical pActivity 7.05
